# Chromosome 21 Monosomy

Organism: Homo sapiens
Source: Harmonizome dataset DisGeNET Gene-Disease Associations
Set type: disease
Association: gene-disease associations curated from genetic association studies
Measurement: genetic association by data aggregation from genome-wide association and other genetic association studies

Genes (13):
- APP (amyloid beta precursor protein)
- BACH1 (BTB domain and CNC homolog 1)
- CDH5 (cadherin 5)
- DYRK1A (dual specificity tyrosine phosphorylation regulated kinase 1A)
- GABRB3 (gamma-aminobutyric acid type A receptor subunit beta3)
- GDF3 (growth differentiation factor 3)
- HSPA13 (heat shock protein family A (Hsp70) member 13)
- ITSN1 (intersectin 1)
- LAMC1 (laminin subunit gamma 1)
- PFKL (phosphofructokinase, liver type)
- RUNX1 (RUNX family transcription factor 1)
- S100B (S100 calcium binding protein B)
- SOD1 (superoxide dismutase 1)

Link: https://www.disgenet.org/browser/0/1/0/C0795875
